ARGFX
Homo sapiens, miEAA, miRTarBase mature

microRNAs (65):
- hsa-miR-6499-3p
- hsa-miR-129-1-3p
- hsa-miR-6506-5p
- hsa-miR-92a-3p
- hsa-miR-378c
- hsa-miR-367-3p
- hsa-miR-129-5p
- hsa-miR-1256
- hsa-miR-378b
- hsa-miR-4537
- hsa-miR-378e
- hsa-miR-4795-3p
- hsa-miR-378a-3p
- hsa-miR-361-3p
- hsa-miR-654-3p
- hsa-miR-1231
- hsa-miR-5089-5p
- hsa-miR-4668-3p
- hsa-miR-658
- hsa-miR-760
- hsa-miR-6840-3p
- hsa-miR-4488
- hsa-miR-378f
- hsa-miR-6086
- hsa-miR-4283
- hsa-miR-4438
- hsa-miR-5186
- hsa-miR-5197-5p
- hsa-miR-4695-5p
- hsa-miR-1180-5p
- hsa-miR-377-5p
- hsa-miR-619-5p
- hsa-miR-6504-3p
- hsa-miR-6832-5p
- hsa-miR-6516-5p
- hsa-miR-483-5p
- hsa-miR-4697-5p
- hsa-miR-7151-3p
- hsa-miR-363-3p
- hsa-miR-129-2-3p
- hsa-miR-7114-3p
- hsa-miR-197-3p
- hsa-miR-876-5p
- hsa-miR-378i
- hsa-miR-6848-5p
- hsa-miR-92b-3p
- hsa-miR-4638-3p
- hsa-miR-378h
- hsa-miR-1237-5p
- hsa-miR-411-5p
- hsa-miR-25-3p
- hsa-miR-3163
- hsa-miR-3149
- hsa-miR-938
- hsa-miR-32-5p
- hsa-miR-378d
- hsa-miR-665
- hsa-miR-6807-5p
- hsa-miR-455-3p
- hsa-miR-25-5p
- hsa-miR-422a
- hsa-miR-4776-5p
- hsa-miR-3167
- hsa-miR-3619-3p
- hsa-miR-6846-5p
